Organism: Mus musculus
Source: Enrichr library MGI Mammalian Phenotype Level 4 2024
Set type: genes associated with a phenotype
Resource: http://www.informatics.jax.org/

Genes (39):
Ihh, Pth, Ifngr1, Adipoq, Fgfr3, Kl, Jam2, Gnptab, Crh, Tnni2, Lrp5, Cthrc1, Pthlh, Mia3, Scube2, Sparc, Irs1, Tgfb1, Igf2, Fos, Siglec15, Slc30a5, Runx2, Esr1, Snx10,
Mmp2, Ibsp, Atp6v1h, Rassf2, Wwox, Itgb1bp1, Bgn, Fblim1, Idh2, Akr1a1, Il6st, Runx3, Fzd9, Fgfr2

Gene list: Decreased Osteoblast Cell Number MP:0004989
